negative regulation of SMAD protein signal transduction (GO:0060392)
Homo sapiens, miEAA, GO Annotations indirect mature

microRNAs (29):
hsa-miR-1-3p, hsa-miR-130a-3p, hsa-miR-130b-3p, hsa-miR-138-5p, hsa-miR-192-5p, hsa-miR-205-5p, hsa-miR-20a-5p, hsa-miR-20b-5p, hsa-miR-215-5p, hsa-miR-218-5p, hsa-miR-26b-5p, hsa-miR-27a-3p, hsa-miR-27b-3p, hsa-miR-32-5p, hsa-miR-335-5p, hsa-miR-338-5p, hsa-miR-374a-5p, hsa-miR-4438, hsa-miR-4537, hsa-miR-4690-3p, hsa-miR-5186, hsa-miR-545-3p, hsa-miR-6746-3p, hsa-miR-7-5p, hsa-miR-7151-3p,
hsa-miR-9-5p, hsa-miR-92a-3p, hsa-miR-92b-3p, hsa-miR-93-3p
